ZNF470 (zinc finger protein 470)
Homo sapiens, ChEA3 tissue library, skin

Content: genes co-expressed with the factor in samples of this tissue

Co-expressed genes (300):
CTD-2554C21.2, GALR1, C4BPB, HCAR1, RP11-484L7.2, ACSM2A, TOGARAM2, OLA1P3, SSTR2, NIBAN3, IYD, PLEKHD1, CCDC30, MCF2L2, RP11-169L17.3, ZNF774, RP11-307A17.2, ZNF506, SERPINA10, ZNF713, TRIM73, CTCFL, CDKL5, AP3B2, PKD1L2,
TMC2, KCNB1, KIF6, SLC14A2, ZBTB8B, CA5A, C5AR2, ZNF382, RP11-153M7.3, ACOT11, C2orf81, RP11-111M22.2, LRRC74B, SAG, EYS, SLC2A5, C8orf34, ANKLE1, C12orf76, ZNF383, USHBP1, KIR3DX1, SULT1C2, LY9, MEFV,
PDE4C, FCAR, ZNF891, LHFPL5, ZNF26, ZNF554, FAM47E, GTF2IRD2, SIGLEC10, RP5-1000K24.2, ACBD7, TEX9, KLRD1, ZNF519, FAM227A, PPP5D1P, MYH7B, TMEM213, RNFT2, ZNF471, NWD1, ZNF844, A1BG, SPATA6L, RPS6KL1,
EFCAB3, CHST12, NPFFR1, DACT3, LAIR1, WHAMMP3, SLC35E3, RDH16, FRRS1L, PTCHD1, ZNF793, EFCAB12, IL12RB1, UNC13C, N4BP2L2, ZNF674, CROCCP3, AP4S1, F2RL3, ZNF556, LINC02898, MGAT4C, USP8, MAPT, PTGES3L,
FER1L5, ZNF99, OR7D2, SCIMP, AC008072.1, CFAP97D1, CEACAM22P, ZNF169, CFAP92, PDE6A, RPS6KA5, C2orf92, CNKSR3, HELB, TEX35, GSG1, YWHAQP5, SPIRE2, FGF13, UPB1, GHR, SCN3B, ATRX, CAPS, RASGRP3,
CDC20B, RP11-455G16.1, COL28A1, TPTE2P2, CTB-134H23.3, MPV17L, HLA-L, XKR4, ACSM2B, SLC36A2, MRPS17P1, NPAP1, SLC26A8, RNF125, PCDHA4, ZNF766, HYAL4, CHRNA7, TCF23, TCAF2, ZNF670-ZNF695, ZNF347, FBXO24, CRYBB2P1, SLC60A2,
SCAND2P, MOBP, CRX, SIGLEC8, IGFL4, SLC9A4, ZNF665, CDH7, SPIB, NOX5, GADL1, MBD5, CATSPERB, SLC19A3, L2HGDH, CPAMD8, ZNF283, OPRM1, ZNF785, STMND1, ADH4, KCNK3, AC156455.2, SLC13A5, CYB5R4,
AK9, OR7E94P, RP11-583F2.1, GTF2IP7, ADGRD2, ZNF101, ZNF8, TMEM192, PATE4, ACSL6, LINC02210, NUGGC, TMEM67, ZNF445, OPHN1, IAPP, OPRD1, MORN3, PDCD6IPP2, TSLIG3C, RP11-229P13.2, MOGAT3, KIAA2012, DNAL1, RP11-153I24.5,
PGM5P2, CATSPERG, AC110926.4, ASB18, ZNF280D, DYNAP, ZNF765, CHRM5, AGBL4, ASPA, TMEM116, ZBTB25, NCMAP, ZNF430, FAM228B, EFHC1, FAM221A, RP5-859M6.1, ZNF587, SHISAL2A, AKAP5, ST18, EFCAB6, HAMP, SVOP,
MDS2, ARHGAP28, IRAK1BP1, RP3-449O17.1, ABHD1, ANXA13, TTC7B, RP11-231P20.2, WHAMMP2, FBXL20, ZCCHC8, ZC3H12D, EFCAB5, GTF2IRD2B, GPR37L1, CYP3A5, RP11-15G8.1, TVP23A, RP11-386I23.1, TPH2, CTD-2311M21.2, RP11-44F14.1, SLC11A1, INO80C, CHST6,
AP006285.1, AP006285.2, CFAP74, RP1L1, LCN15, STK33, KIAA1328, GRM6, TMEM236, TMEM130, SLC27A5, L3MBTL1, COX6B2, SPN, ADAMTSL3, SV2C, CCDC90B, C12orf60, GOLGA2P5, FFAR4, CYP3A43, CCDC125, SLC1A6, KLHL6, IGSF6,
SLC25A16, AC024560.3, WDR17, PTGR2, HERC2P8, LRRC57, ABCC6, KLB, ABRAXAS1, CYP1A2, HERC2P5, IZUMO2, CTD-2521M24.4, RP11-286N22.8, KLHL33, FFAR2, CTRC, ZNF675, NEK5, GP2, CCDC27, NLRP12, ZNF37BP, CCDC198, MAP3K15
